Organism: Canis lupus familiaris
Source: Gene Ontology annotations
Aspect: biological process
Evidence codes: IEA electronic annotation

Genes annotated directly (1):
- SLC12A5 (solute carrier family 12 member 5): involved in, IEA

Further genes annotated to more specific terms (3):
TRPV4, SLC4A11, MYLK

GO term: hypotonic response
Any process that results in a change in state or activity of a cell or an organism (in terms of movement, secretion, enzyme production, gene expression, etc.) as a result of detection of, or exposure to, a hypotonic environment, i.e. an environment with a lower concentration of solutes than the organism or cell.
Identifier: GO:0006971
Synonyms: hypo-osmotic response
Parent terms: is a response to osmotic stress
Child terms with annotated genes: hypotonic salinity response (1); cellular hypotonic response (3)
